Organism: Mus musculus
Source: Gene Ontology annotations
Aspect: molecular function
Evidence codes: IBA biological aspect of ancestor; IDA direct assay; IEA electronic annotation; IMP mutant phenotype; ISO sequence orthology; TAS traceable author statement

Genes annotated directly (4):
- Pigg (phosphatidylinositol glycan anchor biosynthesis, class G): enables, IEA; IBA; ISO PMID:15632136
- Pigo (phosphatidylinositol glycan anchor biosynthesis, class O): enables, IMP PMID:10781593; IMP PMID:28337824; IEA; IBA; 1 more
- Pigf (phosphatidylinositol glycan anchor biosynthesis, class F): enables, TAS PMID:15632136
- Pign (phosphatidylinositol glycan anchor biosynthesis, class N): enables, IDA PMID:10574991; IMP PMID:10574991; IEA; IBA

GO term: mannose-ethanolamine phosphotransferase activity
Catalysis of the transfer of ethanolamine phosphate to a mannose residue in the GPI lipid precursor.
Identifier: GO:0051377
Synonyms: addition of ethanolamine phosphate to mannose of GPI precursor; EtN-P transferase activity
Parent terms: is a phosphotransferase activity, for other substituted phosphate groups
